Organism: Homo sapiens
Source: Harmonizome dataset GO Biological Process Annotations 2025
Set type: biological process
Association: gene-biological process associations from curated gene annotations
Measurement: association by literature curation

Genes (31):
- MAP2K7 (mitogen-activated protein kinase kinase 7)
- MAP3K1 (mitogen-activated protein kinase kinase kinase 1)
- MAPK8 (mitogen-activated protein kinase 8)
- PLCG2 (phospholipase C gamma 2)
- PLCG1 (phospholipase C gamma 1)
- PIGR (polymeric immunoglobulin receptor)
- FCER1G (Fc epsilon receptor Ig)
- FCGR1A (Fc gamma receptor Ia)
- MAP3K7 (mitogen-activated protein kinase kinase kinase 7)
- CD247 (CD247 molecule)
- FER (FER tyrosine kinase)
- MAPK9 (mitogen-activated protein kinase 9)
- FCGR3B (Fc gamma receptor IIIb)
- TRAF6 (TNF receptor associated factor 6)
- LYN (LYN proto-oncogene, Src family tyrosine kinase)
- LCK (LCK proto-oncogene, Src family tyrosine kinase)
- SYK (spleen associated tyrosine kinase)
- MAP2K4 (mitogen-activated protein kinase kinase 4)
- BTK (Bruton tyrosine kinase)
- PRKCQ (protein kinase C theta)
- MAPK10 (mitogen-activated protein kinase 10)
- FCGR2B (Fc gamma receptor IIb)
- FCAR (Fc alpha receptor)
- IKBKB (inhibitor of nuclear factor kappa B kinase subunit beta)
- VAV2 (vav guanine nucleotide exchange factor 2)
- VAV1 (vav guanine nucleotide exchange factor 1)
- VAV3 (vav guanine nucleotide exchange factor 3)
- SOS1 (SOS Ras/Rac guanine nucleotide exchange factor 1)
- KIT (KIT proto-oncogene, receptor tyrosine kinase)
- CD33 (CD33 molecule)
- LILRA4 (leukocyte immunoglobulin like receptor A4)

Set: Fc receptor signaling pathway
A series of molecular signals initiated by the binding of the Fc portion of an immunoglobulin to an Fc receptor on the surface of a signal-receiving cell, and ending with regulation of a downstream cellular process, e.g. transcription. The Fc portion of an immunoglobulin is its C-terminal constant region. (Gene Ontology, GO_0038093)
Link: http://amigo.geneontology.org/amigo/term/GO:0038093
